Transcription factor: SOX6 (SRY-box transcription factor 6)
Species: Homo sapiens
Database: ChEA3 tissue library, colon
Content: genes co-expressed with the factor in samples of this tissue

Co-expressed genes (300):
MS4A10, SLC30A4, SLC6A4, CA13, FLVCR1, SLC13A1, UNC5D, SLC5A12, SLC15A1, PDE4DIP, ASPA, IYD, ESRRG, PIK3C2G, SLC2A5, SLC16A10, ENPEP, PLEKHA5, MEP1B, MTTP, SLC17A8, SPTLC3, LCLAT1, ARHGAP28, AGMO,
FMO1, SPATA6L, SLFN12L, CCDC144BP, FAM47E, FABP2, SULT1E1, KCNJ13, FGF13, PLB1, TOR1AIP2, PLEKHA1, CCDC144A, DNAH7, PDZD7, RNF125, FBXL20, ZFP82, FRK, MALRD1, MGAM, PUS7L, GBA3, PUS10, ZFP14,
CYP2C19, ZNF480, CFAP251, GK5, SSTR2, SLC52A1, SLC16A7, EVI5, FBXO15, SLC2A2, CYP27C1, GALR1, MAF, ZNF675, ADGRL3, PRDM5, CHRNA7, PTGR1, ADAM32, CUBN, CEP126, CACNB4, CFAP69, ANKRD20A3P, ERVW-1,
CYP46A1, TEX9, MAGI2, SLC7A9, APOB, ALDOB, KLRD1, TTC39B, SLC10A2, AP002962.1, APELA, ADGRG4, CLN5, ZSCAN30, TIGD1, ZNF234, SLC1A6, CPS1, TRAPPC3L, ZNF611, ZNF780A, ZNF891, ZNF37A, USP8, ZNF225,
TRMT9B, PDE11A, CCDC122, TMEM106B, POU5F2, AKR1B15, UNC13C, AADAC, ZNF382, ABCA9, NABP1, KCNB1, ZNF445, OIT3, EFCAB6, CFAP221, RP11-407N17.3, CCDC169, ZC3H6, FYB2, SI, APOL4, CCDC30, ALG10B, HTN1,
YAF2, CTD-2554C21.2, SLC5A1, ZNF471, MAP3K13, TPH2, NTRK3, CNKSR3, HDIP1, MTRFR, NFX1, KIR3DX1, G6PC1, NTS, HNF4G, FAM228B, ZC3H11D, SRD5A1, ZNF527, ZP2, TIAM2, KCNMB3, INTU, UNC80, TMC2,
CACNA1A, CYB5R5, TMEM213, NXNL2, SAR1B, RP11-597D13.7, YWHAQP5, SLC4A8, ZNF493, CCDC38, EFCAB3, CYP3A4, PCDHA4, TOGARAM2, KCNV1, EPPIN, SLC7A14, RP5-1000K24.2, NEGR1, ZNF470, SLC5A9, RFTN2, SLC30A8, CPO, ZNF37BP,
HTRA4, FAM241A, ZNF660, GRIA4, SZT2, EYS, MCF2L2, SPEF2, TCTN1, ZNF626, STK31, RGSL1, MIGA1, DELEC1, PGBD2, THAP6, SLITRK5, HYDIN, RPS4XP5, HNRNPA1P54, MPV17L, ZNF813, RDH16, CRISP1, KIF6,
RP11-265G8.3, ZNF562, TCAF2, RP11-484L7.2, POTEC, RP11-9J18.1, KYNU, ZNF26, WTIP, AC008072.1, CXXC4, GPR137C, GTF2IP7, OPRM1, SCRG1, ZNF268, EFHC1, SCIN, ZNF333, DRC8, SRGAP1, ACE2, ZDHHC15, PIK3C3, CCDC125,
RP11-169L17.3, METTL6, CFLAR, COL19A1, DYNAP, ZNF605, IQCF3, SCAND2P, ZNF829, TMPRSS11B, SLC22A25, ZNF774, TTC7B, PPP5D1P, SCART1, ABCA6, FAR2P1, MIA2, LGSN, RPS6KA5, ADCY2, FADS6, ZNF383, TMEM116, C2orf92,
KCNH5, C8orf34, SV2C, PAAF1, RP11-574M7.1, CCL16, CSMD3, NOPCHAP1, KLF8, ABCG5, FAM186A, CTCFL, SULT1C5P, MME, SLC5A8, CRPPA, CHRM5, PGBD4, WHAMMP3, CYP4F8, ANKRD20A19P, DAB1, TPTE2P2, TTC34, LINC02898,
ATP5F1AP10, ZKSCAN3, TP63, ZYG11A, L3MBTL4, SYCP3, PKHD1, TEX35, DPP4, ZNF542P, GCNT4, ASB18, MRO, FAM221A, ZNF529, ZNF568, ZNF571, LDHAL6CP, PLEKHD1, ANKRD18B, PLA2G2C, OLA1P3, DRAXIN, FBXW12, ALG11
